FAD binding
Drosophila melanogaster, Gene Ontology annotations

Binding to the oxidized form, FAD, of flavin-adenine dinucleotide, the coenzyme or the prosthetic group of various flavoprotein oxidoreductase enzymes.

Identifier: GO:0071949
Synonyms: oxidized flavin adenine dinucleotide binding; oxidized flavine-adenine dinucleotide binding
Parent terms: is a flavin adenine dinucleotide binding
Aspect: molecular function
Evidence codes: IBA biological aspect of ancestor; IDA direct assay; IEA electronic annotation; ISS sequence or structural similarity

Genes annotated directly (5):
- AIF (Apoptosis inducing factor): enables, ISS; IBA
- Agps (Alkylglycerone phosphate synthase): enables, IEA; ISS
- slgA (sluggish A): enables, ISS; IBA
- cry (cryptochrome): enables, IDA PMID:23746849; IBA
- Mical (Molecule interacting with CasL): enables, IDA PMID:12110185; IDA PMID:22116028

Genes annotated directly: enables, IEA (17):
Acox57D-p ACOX1 Daao2 Coq6 cn AOX4 Daao1 CG17544 D2hgdh AOX2 Acox57D-d CG4586 Acox3 AOX3 ry Ero1L AOX1

Genes annotated directly: enables, IBA (4):
CG5946, Sqor, CG7560, phr6-4
